microRNA set: GO0090201 negative regulation of release of cytochrome c from mitochondria
Species: Homo sapiens
Database: miEAA, miRWalk GO mature

microRNAs (40):
- hsa-let-7c-5p
- hsa-let-7g-5p
- hsa-miR-100-5p
- hsa-miR-122-5p
- hsa-miR-124-3p
- hsa-miR-125b-5p
- hsa-miR-1270
- hsa-miR-133a-3p
- hsa-miR-143-3p
- hsa-miR-149-3p
- hsa-miR-185-5p
- hsa-miR-192-5p
- hsa-miR-193b-3p
- hsa-miR-214-3p
- hsa-miR-215-5p
- hsa-miR-23b-3p
- hsa-miR-26b-5p
- hsa-miR-27a-3p
- hsa-miR-299-3p
- hsa-miR-302a-3p
- hsa-miR-302b-3p
- hsa-miR-302c-3p
- hsa-miR-302d-3p
- hsa-miR-30a-5p
- hsa-miR-320a-3p
- hsa-miR-335-5p
- hsa-miR-34a-5p
- hsa-miR-375-3p
- hsa-miR-451a
- hsa-miR-484
- hsa-mir-491
- hsa-miR-491-5p
- hsa-miR-506-3p
- hsa-miR-522-3p
- hsa-miR-559
- hsa-miR-589-5p
- hsa-miR-620
- hsa-miR-624-3p
- hsa-miR-877-3p
- hsa-miR-935
